# double-strand break repair involved in meiotic recombination

Organism: Caenorhabditis elegans
Source: Gene Ontology annotations
Aspect: biological process
Evidence codes: IBA biological aspect of ancestor; IMP mutant phenotype

The repair of double-strand breaks in DNA via homologous and nonhomologous mechanisms to reform a continuous DNA helix that contributes to reciprocal meiotic recombination.

Genes annotated directly (4):
- dog-1 (Helicase ATP-binding domain-containing protein): involved in, IBA
- fcd-2 (FANCD2): involved in, IBA
- scc-2 (Nipped-B-like protein scc-2): involved in, IMP PMID:21856158
- scc-3 (Cohesin subunit scc-3): involved in, IMP PMID:21856158

Identifier: GO:1990918
Parent terms: is a double-strand break repair; is a meiotic cell cycle process; part of reciprocal meiotic recombination
